GO term: protein-DNA covalent cross-linking repair
Species: Pseudomonas aeruginosa PAO1
Database: Gene Ontology annotations
Description: The removal of covalent cross-link between DNA and a protein.
Identifier: GO:0106300
Synonyms: resolution of protein-DNA covalent cross-linking
Parent terms: is a DNA repair
Aspect: biological process
Evidence codes: IBA biological aspect of ancestor; IEA electronic annotation

Genes annotated directly (1):
- PA4634 (hypothetical protein): involved in, IEA; IBA
